Organism: Homo sapiens
Source: ChEA3 tissue library, skin
Content: genes co-expressed with the factor in samples of this tissue

Co-expressed genes (300):
RPS3AP1, SLC25A3P2, COX6B1P1, KRT126P, TRIM34, BRME1, CTD-2265D6.2, RP11-349G13.1, RAD54L, CTD-2184D3.1, CTD-2311A18.1, ST13P18, MRM3, SULT1A2, RP11-258C19.4, RPL23AP72, ITFG2, SPHAR, HRCT1, RP11-25I15.1, RP11-447H19.3, GTF2IP1, RP1-179P9.3, SAPCD2, AC079150.2,
RP11-346D6.4, GAS1, CLIC4P2, MSRA, RPS7P13, RAI2, CCDC152, C1orf56, TSPAN8, CTD-2290C23.1, MRPL46, ATF1, TOB2, GMPSP1, POGLUT2P1, RP11-159H10.1, REEP1, HSPA8P19, ATP5MC1P7, RP11-134F2.7, PHYHIPL, CPEB3, GPR171, PCDHB4, TMEM100,
BMI1, RPS26P28, FAM156A, MRFAP1L1, RBM44, PHF2, CCDC175, NACA4P, ARNT, ZFP91-CNTF, TBCD, TRA2A, ZPR1, PSG2, SINHCAFP3, NACA3P, SCML2, ZNF513, PLPP4, PDC, GLDN, RP11-622A1.1, LSM6, MAMDC2, RP3-407E4.4,
FGF23, AC016629.7, CPE, BTC, ANGPTL5, EBF3, ARHGAP20, TSLIG1, ACADL, TRIM77BP, MUSTN1, RP11-265B8.5, OTUD1, PCDHB10, GSTA3, CH507-9B2.9, NOA1, C5orf15, ZRANB2, AK7, ID4, ADO, RP11-466F5.9, RCOR3, NPY1R,
MAN1C1, TMEM97, RPL26P31, CLDN8, BRD7, RERGL, RPS24P6, PRR29, GATM, NPTN, KL, TSNAX, HTR7P1, KRAS, RTN1, CCNI2, BPHL, SHOX2, RPAIN, LHFPL6, SSPN, YTHDF2, AC007064.22, ZNF367, RP11-35D5.4,
CYP21A2, UBTD2, ZNF273, RAB1A, RPL36AP43, PDCD4, PRKAR2A, ARGLU1, PTGDR, ZNF302, MEX3B, RP11-416L21.1, RNF212, PCMTD1, CTD-3214H19.12, CTD-2287O16.1, INSYN2A, GIPC2, RP11-693N9.2, CTD-2104P17.1, MYBL1, GALNTL5, SCN7A, MANSC1, LENG9,
ZNF595, CCDC117, CDX4, HIPK1, SPAG16, TMEM9B, PDGFRL, STXBP3, SLC25A44, OR7E28P, H3-3A, KCTD6, RHOXF2, MRPL21, MMD, RPS24P12, NAP1L2, OR9N1P, C8orf89, AXIN2, UBE2B, PITPNB, C1orf52, SRPK2P1, PRRG3,
P2RY14, VBP1, CNTD1, ELAVL1, BORCS7, NSMCE3, EEF1AKMT2, MAP4K5, UIMC1, RP11-452N17.1, PARD6B, ULK2, RP11-46A10.6, CAPZA3, LMOD1, TSPAN2, FBXO9, POLR3F, FOXD4L1, OSBPL11, RP1-253B10.1, DNAJC25-GNG10, SRSF2, OTUD7A, TMPRSS11GP,
RP11-886H22.1, USP6, RP11-681L4.1, RP11-374M1.7, GABARAPL2, CCL15-CCL14, RAB14, CTB-63M22.1, CLDN23, MSX1, RP11-38O23.3, HNRNPA1P36, PANK1, DDAH2, HHIPL1, TWIST1, C11orf98, L3MBTL4, TAS2R39, SMIM14, MAF, RPS4XP22, MEAF6, TAL1, PPP4R3A,
PPP1R12A, RP11-569G9.7, PFDN1, KLRF2, MTMR11, CLINT1, CWF19L2, DCK, C4orf46, PPP1R2, CX3CR1, ZNF474, BTBD9, WIF1, CD72, PHF10, WNT16, GS1-304P7.1, VWC2, RPIAP1, ITM2A, GAL3ST4, NHLH2, ARID4B, LRIT2,
TUSC1, RP11-468E2.2, ZBTB18, ZNF711, ANKRD62P1, ANKDD1B, RNASE4, ZBTB46, ZC2HC1A, UNC5CL, CRYGS, WTAP, GEMIN2, STAMBPL1, TTC32, LAPTM4A, HNRNPH1, RP11-58C22.1, PID1, N4BP2L1, MYB, RP11-386I23.1, ZNF12, SASH1, WWC3,
PREPL, C14orf132, USP42, EVI5, PPP3CB, CBR3, ST13P6, SH3D19, C11orf71, RPS12P23, FAM204A, BCL2L2-PABPN1, TNFRSF11A, CHPT1, XK, RP11-203I16.7, RP11-737O24.3, CLEC18B, KMT2E, COIL, RP4-609E1.2, SYF2P2, AP3S1, LIPT1, AL928654.7

Transcription factor: PRDM6 (PR/SET domain 6)
